affection
Homo sapiens, Harmonizome dataset GeneRIF Biological Term Annotations

Set type: biological term
Association: gene-biological term associations from literature-supported statements describing functions of genes
Measurement: association by literature curation

Genes (8):
ADGRV1, CDKN1A, DSPP, GJB2, GJB6, GPX1, IGF1, PDE6B
